Subvalvular aortic stenosis
Homo sapiens, Enrichr library Rare Diseases GeneRIF Gene Lists

Set type: genes associated with a disease
Resource: https://www.ncbi.nlm.nih.gov/gene/about-generif

Genes (202):
AARS1, ACAD9, ACE, ACE2, ACTC1, ACTN2, AGT, AGTR1, AGTR2, AHNAK, AHSG, ALPK3, ANKRD1, AR, BHMT, BHMT2, BIRC5, BOP, CACNA1C, CACNB2, CALM3, CALR, CASQ2, CAV3, CAVIN4,
CCL2, CCR9, CLN3, CMA1, COX15, CSNK2A1, CSRP3, CTNNA3, CYP11B2, CYP19A1, DDX39B, DES, DLD, DMPK, DSP, DTNBP1, EDN1, EDN2, ELAC2, ELN, EMC7, ENG, ESR1, ESR2, FAH,
FBXL4, FHL1, FHL2, FHOD3, FKTN, FLNC, FN1, FXN, GAA, GATA2, GATA4, GATA6, GDF15, GJA1, GLA, GNAI1, GTPBP3, GYS1, HCN4, HDAC2, HIF1A, HLA-DPB1, HLA-G, HOPX, HRAS,
HTR2A, IGF1, IGF1R, IGFBP1, IGFBP3, INSR, IRX4, ISL1, ITGB1BP2, JPH2, KARS1, KAT8, KCNQ1, KHK, KLF10, KRAS, LAMP2, LCN2, LEP, LEPR, LGALS3, LMNA, MEF2A, MEF2C, MICA,
MICB, MICU2, MIR29A, MIR590, MMP2, MMP3, MRPL3, MRPL44, MRPS22, MT-ND1, MT-ND5, MT-TL1, MT-TV, MTHFR, MTO1, MUC16, MYBPC1, MYBPC2, MYBPC3, MYBPH, MYH14, MYH6, MYH7, MYL1, MYL2,
MYL3, MYL9, MYLK, MYLK2, MYOCD, MYOM1, MYOZ2, MYPN, NDUFS2, NDUFV2, NEXN, NFKBIL1, NOS1AP, NOS3, NPPA, NPPB, OBSCN, OPA1, ORAI1, PDLIM3, PFKM, PLA2G7, PLN, PMM2, PPARGC1A,
PPP1R13L, PRKACA, PRKAG2, PTPA, PTPN1, PTPN11, PVALB, PYGB, RAF1, RETN, RIT1, RNR2, RYR1, RYR2, S100A4, SCN10A, SCN5A, SCO2, SDHD, SF3B1, SGCD, SGCG, SLC25A3, SLC25A4, SLC3A1,
SLC6A4, SMC1A, SPP1, SRF, ST2, SURF1, TCAP, TGFB1, TIMP2, TMEM70, TNNC1, TNNI1, TNNI3, TNNI3K, TNNT1, TNNT2, TP53, TPM1, TRIM24, TRIM32, TRIM63, TTN, TTR, TXN2, VCL,
VWF, YAP1
